Gene list: MP_KIDNEY_MEDULLA_CYST
Species: Mus musculus
Database: MSigDB 2026.2.Mm, Mammalian Phenotype Ontology
Description: presence of one or more abnormal membranous sacs in the kidney medulla
Exact source: MP:0011307

Members (14):
- Ace (angiotensin I converting enzyme)
- Aqp2 (aquaporin 2)
- Bcl2 (B cell leukemia/lymphoma 2)
- Dzip1l (DAZ interacting protein 1-like)
- Fryl (FRY like transcription coactivator)
- Gpc3 (glypican 3)
- Invs (inversin)
- Nek8 (NIMA (never in mitosis gene a)-related expressed kinase 8)
- Nphs1 (nephrosis 1, nephrin)
- Pax2 (paired box 2)
- Pde1a (phosphodiesterase 1A, calmodulin-dependent)
- Pkd1 (polycystin 1, transient receptor potential channel interacting)
- Pkd2 (polycystin 2, transient receptor potential cation channel)
- Sclt1 (sodium channel and clathrin linker 1)
